Relations of Homo sapiens NAP1L1 in curated interaction databases, through Pathway Commons

NAP1L1 interacts with AAR2 (BioGRID) [PMID 28515276]; ACE (IntAct) [PMID 24502978]; ACE2 (BioGRID) [PMID 36057605]; ACOT7 (IntAct) [PMID 24502978]; ACSBG1 (IntAct) [PMID 24502978]; ACTC1 (BioGRID) [PMID 30890647]; ADRM1 (HPRD) [PMID 16990800]; AHCY (IntAct) [PMID 28877994]; AHSA1 (IntAct) [PMID 24502978]; ALYREF (BioGRID) [PMID 26344197]; ANG (IntAct) [PMID 28777577]; ANKRD23 (IntAct/BioGRID) [PMID 23414517]; ANLN (BioGRID) [PMID 31586073]; ANP32E (IntAct) [PMID 24463511]; APEX1 (BioGRID) [PMID 28986522]; ARRB2 (IntAct/BioGRID) [PMID 17620599]; ASPM (IntAct/BioGRID) [PMID 26496610, 28436967]; ATAD2 (IntAct) [PMID 24502978]; ATF1 (BioGRID) [PMID 25192599]; ATG16L1 (BioGRID) [PMID 30196744, 37689310]; ATG5 (IntAct) [PMID 17353931]; ATXN3 (BioGRID) [PMID 30455355]; AURKAIP1 (IntAct/BioGRID) [PMID 28514442, 33961781]; AURKB (BioGRID) [PMID 31586073]; BAG1 (BioGRID) [PMID 34428256].
NAP1L1 interacts with BAG3 (BioGRID) [PMID 23824909]; BAP1 (BioGRID) [PMID 34591877, 35446349]; BCAR1 (IntAct) [PMID 28007913]; BICD2 (BioGRID) [PMID 28718761]; BIRC3 (BioGRID) [PMID 30948266]; BMI1 (IntAct) [PMID 34316702]; BRCA1 (BioGRID) [PMID 26831064]; BRD4 (BioGRID) [PMID 32416067]; BRD7 (BioGRID) [PMID 30940648]; BRD8 (IntAct) [PMID 24463511]; BYSL (BioGRID) [PMID 35271311]; C11orf58 (BioGRID) [PMID 26344197]; C1QTNF9 (IntAct/BioGRID) [PMID 23414517]; CAND1 (IntAct/BioGRID) [PMID 21145461]; CAPZA2 (IntAct/BioGRID) [PMID 26496610]; CAPZB (BioGRID) [PMID 35271311]; CCNF (BioGRID) [PMID 36114006]; CD247 (IntAct) [PMID 24502978]; CDC23 (BioGRID) [PMID 26344197]; CDK2 (BioGRID) [PMID 21319273]; CEP120 (IntAct/BioGRID) [PMID 26638075]; CEP63 (IntAct) [PMID 35709258]; CFDP1 (BioGRID) [PMID 35831314]; CFLAR (IntAct) [PMID 24502978]; CFTR (IntAct/BioGRID) [PMID 26618866, 36012204].
NAP1L1 interacts with CHMP4B (BioGRID) [PMID 31586073]; CHMP4C (BioGRID) [PMID 31586073]; CHORDC1 (IntAct/BioGRID) [PMID 23414517]; CIT (BioGRID) [PMID 31586073]; COPS2 (BioGRID) [PMID 17339334]; COPS5 (IntAct/BioGRID) [PMID 21145461]; COX15 (IntAct/BioGRID) [PMID 29128334]; COX8A (BioGRID) [PMID 34079125]; CREBBP (BIND/IntAct/HPRD) [PMID 11940655]; CSAG1 (IntAct) [PMID 32761762]; CSNK2A1 (BioGRID) [PMID 10764593, 22939629]; CSNK2A2 (BioGRID) [PMID 35271311]; CSNK2B (IntAct/BioGRID) [PMID 21900206]; CTDP1 (BioGRID) [PMID 35831314]; CTNNA1 (BioGRID) [PMID 34079125, 37381005]; CTTN (IntAct) [PMID 28877994]; CUL1 (IntAct/BioGRID) [PMID 21145461]; CUL2 (IntAct/BioGRID) [PMID 21145461]; CUL3 (IntAct/BioGRID) [PMID 21145461, 35563538]; CUL4B (IntAct/BioGRID) [PMID 21145461]; CUL5 (IntAct/BioGRID) [PMID 21145461]; CUL7 (BioGRID) [PMID 24711643]; CYLD (BioGRID) [PMID 27591049]; DBN1 (IntAct/BioGRID) [PMID 26496610]; DCLRE1B (HPRD) [PMID 16990800].
NAP1L1 interacts with DCTN1 (IntAct/BioGRID) [PMID 26638075, 34079125]; DDR1 (IntAct) [PMID 22057045]; DDRGK1 (BioGRID) [PMID 32807901]; DGKZ (BioGRID) [PMID 33961781]; DHRS9 (HPRD) [PMID 16990800]; DHX9 (IntAct) [PMID 24502978]; DIRAS3 (BioGRID) [PMID 33961781, 34079125]; DISC1 (IntAct) [PMID 31413325]; DLD (IntAct/BioGRID) [PMID 29128334]; DLST (IntAct/BioGRID/HPRD) [PMID 16169070, 29128334]; DMAP1 (IntAct) [PMID 24463511]; DNASE1L3 (IntAct) [PMID 24502978]; DNHD1 (IntAct) [PMID 24502978]; DNM1L (IntAct/BioGRID) [PMID 29128334]; DOT1L (BioGRID) [PMID 35850772]; DYRK1A (IntAct) [PMID 35914814]; ECT2 (BioGRID) [PMID 31586073]; EEF1G (IntAct) [PMID 24502978]; EFTUD2 (BioGRID) [PMID 28515276]; EGLN3 (BioGRID) [PMID 26972000]; EIF1AX (BioGRID) [PMID 26186194]; EIF3C (BioGRID) [PMID 22939629]; EIF3H (BioGRID) [PMID 26344197, 32269044]; EIF3K (BioGRID) [PMID 35831314]; EIF3M (BioGRID) [PMID 35831314].
NAP1L1 interacts with EIF5A (IntAct) [PMID 24502978]; ELAVL1 (BioGRID) [PMID 19322201]; ELOC (HPRD) [PMID 16990800]; EP300 (IntAct/BioGRID/HPRD) [PMID 11073993, 11940655, 14966293, 30902546]; EP400 (IntAct) [PMID 24463511]; EPB41L5 (IntAct/BioGRID) [PMID 26186194, 28514442, 33961781]; EPC1 (IntAct) [PMID 24463511]; EPC2 (IntAct) [PMID 24463511]; ERCC6 (BioGRID) [PMID 31722399]; ESR1 (IntAct/BioGRID) [PMID 23403292, 31527615, 33731348]; ESR2 (BioGRID) [PMID 29509190]; EWSR1 (IntAct) [PMID 24502978]; EZH2 (BioGRID) [PMID 27634302]; FAS (BioGRID) [PMID 34917906]; FBL (IntAct/BioGRID) [PMID 29568061, 34079125]; FBXO25 (BioGRID) [PMID 20473970]; FBXW7 (BioGRID) [PMID 29346117, 33658012, 36159747]; FKBP15 (BioGRID) [PMID 35831314]; FMO2 (BioGRID) [PMID 22242598]; FNTA (IntAct/BioGRID) [PMID 26186194, 28514442, 33961781]; FNTB (IntAct/BioGRID) [PMID 26186194, 28514442, 33961781]; FSD1 (IntAct/HPRD) [PMID 16169070]; FTSJ1 (IntAct) [PMID 17353931]; FUS (BioGRID) [PMID 25192599]; FZR1 (BioGRID) [PMID 33306668].
NAP1L1 interacts with GABARAP (IntAct) [PMID 20562859]; GABARAPL1 (IntAct) [PMID 20562859]; GABARAPL2 (IntAct) [PMID 20562859]; GAS2L2 (IntAct/BioGRID) [PMID 32296183]; GNAS (IntAct/BioGRID) [PMID 28514442]; GPC1 (BioGRID) [PMID 27576135]; GSK3B (BioGRID) [PMID 30711629]; GTF2B (BioGRID) [PMID 26344197]; GTF2F1 (BioGRID) [PMID 35831314]; GTF2F2 (IntAct) [PMID 20195357]; H1-0 (BioGRID) [PMID 35271311]; H1-1 (BioGRID) [PMID 30902546]; H2AC11 (IntAct/BioGRID) [PMID 24463511, 26186194, 33961781]; H2AC13 (IntAct/BioGRID) [PMID 24463511, 26186194, 33961781]; H2AC15 (IntAct/BioGRID) [PMID 24463511, 26186194, 33961781]; H2AC16 (IntAct/BioGRID) [PMID 24463511, 26186194, 33961781]; H2AC17 (IntAct/BioGRID) [PMID 24463511, 26186194, 33961781]; H2AC20 (BioGRID) [PMID 33961781]; H2AC21 (IntAct/BioGRID) [PMID 26186194, 28514442, 33961781]; H2AC4 (BioGRID) [PMID 27248496, 33961781]; H2AC8 (BioGRID) [PMID 27248496, 33961781]; H2AX (IntAct/BioGRID) [PMID 24981860, 28242625, 28514442, 33961781]; H2AZ1 (IntAct/BioGRID) [PMID 24463511, 28242625, 33961781]; H2AZ2 (IntAct) [PMID 24502978]; H2BC1 (IntAct/BioGRID) [PMID 26186194, 28514442, 33961781].
NAP1L1 interacts with H2BC10 (IntAct) [PMID 24463511]; H2BC21 (BioGRID) [PMID 35271311]; H2BC26 (BioGRID) [PMID 33961781]; H2BC3 (BioGRID) [PMID 27248496]; H2BC4 (IntAct) [PMID 24463511]; H2BC6 (IntAct) [PMID 24463511]; H2BC7 (IntAct) [PMID 24463511]; H2BC8 (IntAct) [PMID 24463511]; H3C1 (IntAct/BioGRID) [PMID 24463511, 30902546]; H3C10 (IntAct/BioGRID) [PMID 24463511, 30902546]; H3C11 (IntAct/BioGRID) [PMID 24463511, 30902546]; H3C12 (IntAct/BioGRID) [PMID 24463511, 30902546]; H3C13 (BioGRID) [PMID 29104064]; H3C14 (BioGRID) [PMID 29104064]; H3C15 (BioGRID) [PMID 29104064]; H3C2 (IntAct/BioGRID) [PMID 24463511, 30902546]; H3C3 (IntAct/BioGRID) [PMID 24463511, 30902546]; H3C4 (IntAct/BioGRID) [PMID 24463511, 30902546]; H3C6 (IntAct/BioGRID) [PMID 24463511, 30902546]; H3C7 (IntAct/BioGRID) [PMID 24463511, 30902546]; H3C8 (IntAct/BioGRID) [PMID 24463511, 30902546]; H4C1 (IntAct/BioGRID) [PMID 24463511, 24502978, 27248496, 30902546]; H4C11 (IntAct/BioGRID) [PMID 24463511, 24502978, 27248496, 30902546]; H4C12 (IntAct/BioGRID) [PMID 24463511, 24502978, 27248496, 30902546]; H4C13 (IntAct/BioGRID) [PMID 24463511, 24502978, 27248496, 30902546].
NAP1L1 interacts with H4C14 (IntAct/BioGRID) [PMID 24463511, 24502978, 27248496, 30902546]; H4C15 (IntAct/BioGRID) [PMID 24463511, 24502978, 27248496, 30902546]; H4C16 (IntAct/BioGRID) [PMID 24463511, 24502978, 27248496, 30902546]; H4C2 (IntAct/BioGRID) [PMID 24463511, 24502978, 27248496, 30902546]; H4C3 (IntAct/BioGRID) [PMID 24463511, 24502978, 27248496, 30902546]; H4C4 (IntAct/BioGRID) [PMID 24463511, 24502978, 27248496, 30902546]; H4C5 (IntAct/BioGRID) [PMID 24463511, 24502978, 27248496, 30902546]; H4C6 (IntAct/BioGRID) [PMID 24463511, 24502978, 27248496, 30902546]; H4C8 (IntAct/BioGRID) [PMID 24463511, 24502978, 27248496, 30902546]; H4C9 (IntAct/BioGRID) [PMID 24463511, 24502978, 27248496, 30902546]; HADHB (BioGRID) [PMID 31536960]; HBA1 (IntAct/HPRD) [PMID 16169070]; HBA2 (IntAct/HPRD) [PMID 16169070]; HDAC6 (BioGRID) [PMID 35676659]; HDGF (BioGRID) [PMID 34959221]; HDLBP (BioGRID) [PMID 36244648]; HECTD1 (BioGRID) [PMID 33711283]; HEXIM1 (BioGRID) [PMID 29845934]; HLA-B (IntAct) [PMID 17353931]; HMGB2 (IntAct/BioGRID) [PMID 29721183]; HNRNPA3 (IntAct) [PMID 24502978]; HNRNPCL2 (IntAct) [PMID 24502978]; HNRNPH1 (IntAct) [PMID 24502978]; HNRNPU (IntAct) [PMID 24502978]; HOOK3 (BioGRID) [PMID 28718761].
NAP1L1 interacts with HSD17B10 (IntAct/BioGRID) [PMID 29128334]; HSPB1 (IntAct/BioGRID) [PMID 25277244]; HUWE1 (BioGRID) [PMID 25147182]; IFT20 (BioGRID) [PMID 29615496]; IKBKE (IntAct) [PMID 17353931]; ILK (IntAct/BioGRID) [PMID 25852190]; INA (IntAct/BioGRID) [PMID 24981860]; IPO5 (BioGRID) [PMID 35271311]; IPO7 (BioGRID) [PMID 35271311]; IPO9 (IntAct/BioGRID) [PMID 22939629, 24463511]; IQANK1 (IntAct) [PMID 24502978]; IQCB1 (IntAct/BioGRID) [PMID 21565611]; ISG15 (BioGRID) [PMID 33024031, 34599178]; ITFG1 (BioGRID) [PMID 25437307]; JAK2 (IntAct/BioGRID) [PMID 25852190]; JAK3 (IntAct/BioGRID) [PMID 25852190, 32707033]; JUN (IntAct) [PMID 25609649]; KAT2B (IntAct) [PMID 21220424]; KCND3 (BioGRID) [PMID 17725712]; KCNK3 (IntAct) [PMID 36012204]; KIF14 (BioGRID) [PMID 31586073]; KIF1C (IntAct) [PMID 36931259]; KIF20A (BioGRID) [PMID 31586073]; KIF23 (BioGRID) [PMID 31586073]; L1TD1 (IntAct) [PMID 25702638].
NAP1L1 interacts with LARP7 (BioGRID) [PMID 29845934]; LCA5 (IntAct/BioGRID) [PMID 26638075]; LGALS3 (BioGRID) [PMID 24755837]; LGALS9 (BioGRID) [PMID 31995728]; LIN28A (IntAct) [PMID 34816099]; LINC01554 (BioGRID) [PMID 30809309]; LMBR1L (BioGRID) [PMID 31073040]; LRPPRC (IntAct) [PMID 24502978]; LRRC31 (BioGRID) [PMID 33005030]; LRRK1 (BioGRID) [PMID 20697350]; LRRK2 (IntAct) [PMID 31046837]; LTV1 (BioGRID) [PMID 35831314]; LYN (BioGRID) [PMID 34079125]; MACROH2A1 (IntAct/BioGRID) [PMID 24502978, 28242625]; MAGED2 (BioGRID) [PMID 23443559, 26186194, 27120771, 33961781]; MAP1LC3A (IntAct) [PMID 20562859]; MAPT (IntAct/BioGRID) [PMID 35063084, 36634849]; MCM2 (BioGRID) [PMID 25963833]; MDM2 (IntAct) [PMID 20195357]; MECOM (BioGRID) [PMID 30462309]; MED10 (IntAct/BioGRID) [PMID 21900206]; MEN1 (BioGRID) [PMID 35850772]; MEPCE (BioGRID) [PMID 29845934]; MRPL35 (IntAct/BioGRID) [PMID 28514442, 33961781]; MSH6 (HPRD) [PMID 16990800].
NAP1L1 interacts with MTNR1A (IntAct/BioGRID) [PMID 26514267]; MYC (IntAct/BioGRID) [PMID 20195357, 29467282, 35013218, 36424410]; MYCN (BioGRID) [PMID 35013218]; MYH9 (IntAct/BioGRID) [PMID 26496610]; MYLK2 (IntAct/BioGRID) [PMID 31980649]; MYO19 (IntAct/BioGRID) [PMID 26496610]; MYO1B (BioGRID) [PMID 35271311]; MYO9B (BioGRID) [PMID 35271311]; NAA40 (BioGRID) [PMID 33916271]; NAP1L2 (IntAct/BioGRID) [PMID 32296183]; NAP1L4 (IntAct/BioGRID) [PMID 22863883, 22939629, 24981860, 26186194, 28514442, 33961781 and 1 more]; NAP1L5 (IntAct/BioGRID) [PMID 24981860, 26186194, 28514442, 33961781]; NAPA (IntAct) [PMID 28877994]; NAPG (IntAct) [PMID 28877994]; NCL (BioGRID) [PMID 26344197, 35831314]; NEK4 (IntAct/BioGRID) [PMID 25798074]; NEPRO (BioGRID) [PMID 26472760]; NFX1 (BioGRID) [PMID 31059266]; NGB (BioGRID) [PMID 31405213]; NINL (BioGRID) [PMID 26485645]; NIPSNAP2 (BioGRID) [PMID 31536960]; NLGN1 (IntAct) [PMID 24502978]; NOLC1 (IntAct) [PMID 24502978]; NOM1 (IntAct) [PMID 21576267]; NOP16 (IntAct/BioGRID) [PMID 26186194, 28514442, 33961781].
NAP1L1 interacts with NOP56 (BioGRID) [PMID 12777385]; NOS2 (BioGRID) [PMID 23438482]; NPM1 (IntAct/BioGRID) [PMID 22939629, 24502978]; NR2C2 (BioGRID) [PMID 30463901]; NR2F6 (IntAct/BioGRID) [PMID 20195357]; NSUN5P2 (IntAct) [PMID 24502978]; NTRK1 (BioGRID) [PMID 25921289]; NUDCD2 (BioGRID) [PMID 32665550]; NUP205 (IntAct) [PMID 24502978]; OGT (BioGRID) [PMID 32994395]; OSBP (BioGRID) [PMID 22863883]; P2RY6 (IntAct/BioGRID) [PMID 30833792]; PARP1 (IntAct/BioGRID) [PMID 24463511, 35013556]; PCDHB15 (IntAct/BioGRID) [PMID 26496610]; PDCD4 (BioGRID) [PMID 22939629]; PELO (HPRD) [PMID 16990800]; PES1 (BioGRID) [PMID 22939629, 26344197]; PHB1 (IntAct/BioGRID) [PMID 20195357, 27025967]; PHGDH (IntAct) [PMID 28877994]; PHLPP1 (BioGRID) [PMID 33397691]; PLEKHA4 (BioGRID) [PMID 31091453]; PLEKHA7 (IntAct) [PMID 28877994]; PML (BioGRID) [PMID 34795231]; POT1 (IntAct/BioGRID) [PMID 21988832]; PPM1B (BioGRID) [PMID 37506885].
NAP1L1 interacts with PPM1G (BioGRID) [PMID 24981860]; PPP1CC (BioGRID) [PMID 30344098]; PPP4C (IntAct/BioGRID) [PMID 26496610]; PPT1 (BioGRID) [PMID 26217791]; PRC1 (BioGRID) [PMID 31586073]; PRDM16 (BioGRID) [PMID 30462309]; PRKAR1A (IntAct/BioGRID) [PMID 31980649]; PRKCZ (IntAct/BioGRID) [PMID 29491746, 31980649]; PRKDC (IntAct) [PMID 24463511, 24502978]; PRKN (BioGRID) [PMID 35256949, 35509820]; PRNP (BioGRID) [PMID 36543142]; PRPF8 (BioGRID) [PMID 28515276]; PSMA2 (HPRD) [PMID 16990800]; PSMA3 (HPRD) [PMID 16990800]; PSMA5 (HPRD) [PMID 16990800]; PSMA6 (HPRD) [PMID 16990800]; PSMA7 (HPRD) [PMID 16990800]; PSMB1 (HPRD) [PMID 16990800]; PSMB7 (HPRD) [PMID 16990800]; PSMC1 (HPRD) [PMID 16990800]; PSMC2 (HPRD) [PMID 16990800]; PSMC3 (HPRD) [PMID 16990800]; PSMC4 (HPRD) [PMID 16990800]; PSMC5 (HPRD) [PMID 16990800]; PSMC6 (HPRD) [PMID 16990800].
NAP1L1 interacts with PSMD11 (HPRD) [PMID 16990800]; PSMD12 (HPRD) [PMID 16990800]; PSMD13 (HPRD) [PMID 16990800]; PSMD2 (HPRD) [PMID 16990800]; PSMD4 (IntAct/HPRD) [PMID 16990800]; PSMD6 (HPRD) [PMID 16990800]; PWP2 (IntAct) [PMID 24502978]; PYHIN1 (BioGRID) [PMID 28077445]; QSOX2 (IntAct/BioGRID) [PMID 26496610]; RAB1A (IntAct) [PMID 24502978]; RAC3 (IntAct) [PMID 20195357]; RAD18 (BioGRID) [PMID 31076518]; RAD21 (BioGRID) [PMID 22145905]; RAD23A (HPRD) [PMID 16990800]; RAD23B (HPRD) [PMID 16990800]; RAF1 (IntAct/BioGRID) [PMID 36244648, 37045861]; RALY (IntAct) [PMID 24502978]; RALYL (IntAct) [PMID 24502978]; RANBP3 (BioGRID) [PMID 22863883]; RARA (BioGRID) [PMID 22939629]; RBBP4 (BioGRID) [PMID 22939629]; RBM39 (BioGRID) [PMID 28302793, 35271311]; RC3H1 (BioGRID) [PMID 30209976]; RC3H2 (BioGRID) [PMID 30209976]; RCL1 (HPRD) [PMID 16990800].
NAP1L1 interacts with RECQL4 (BioGRID) [PMID 29229926, 34921745]; RIC1 (IntAct) [PMID 24502978]; RIC8B (IntAct/BioGRID) [PMID 26186194, 28514442, 33961781]; RICTOR (BioGRID) [PMID 35973513]; RIN3 (IntAct/BioGRID) [PMID 32552912]; RIPK4 (IntAct/BioGRID) [PMID 26972000]; RMND5A (BioGRID) [PMID 29911972]; RNF113A (BioGRID) [PMID 35819319]; RNF43 (BioGRID) [PMID 34702444]; RPGRIP1 (IntAct/BioGRID) [PMID 26638075]; RPL10A (BioGRID) [PMID 22939629]; RPL11 (BioGRID) [PMID 22939629, 35831314]; RPL12 (BioGRID) [PMID 22939629]; RPL14 (BioGRID) [PMID 22939629]; RPL15 (IntAct/BioGRID) [PMID 22939629, 28514442, 33961781]; RPL17 (IntAct/BioGRID) [PMID 26186194, 28514442, 33961781]; RPL18 (IntAct/BioGRID) [PMID 28514442, 33961781]; RPL19 (BioGRID) [PMID 35271311]; RPL23 (BioGRID) [PMID 35915257]; RPL23A (IntAct/BioGRID) [PMID 23414517, 33961781, 34133714]; RPL23AP32 (BioGRID) [PMID 33961781]; RPL24 (IntAct/BioGRID) [PMID 26186194, 28514442, 33961781]; RPL27A (BioGRID) [PMID 33961781]; RPL31 (BioGRID) [PMID 22939629]; RPL36A (IntAct/BioGRID) [PMID 26186194, 28514442].
NAP1L1 interacts with RPL36AL (IntAct/BioGRID) [PMID 26186194, 28514442, 33961781]; RPL37A (BioGRID) [PMID 22939629]; RPL5 (BioGRID) [PMID 22939629, 35271311]; RPL6 (BioGRID) [PMID 22939629]; RPL8 (BioGRID) [PMID 35915257]; RPL9 (BioGRID) [PMID 22939629]; RPL9P7 (BioGRID) [PMID 22939629]; RPL9P8 (BioGRID) [PMID 22939629]; RPN1 (IntAct) [PMID 28877994]; RPRD1B (IntAct) [PMID 28877994]; RPS10P5 (BioGRID) [PMID 22939629]; RPS15 (IntAct/BioGRID) [PMID 23414517]; RPS27A (IntAct/BioGRID) [PMID 24502978, 30021884]; RPS3 (BioGRID) [PMID 22939629]; RPS3A (BioGRID) [PMID 22939629]; RPS4X (BioGRID) [PMID 22939629]; RPS6 (BioGRID) [PMID 22939629]; RPS6KA2 (BioGRID) [PMID 31678930]; RPSA (IntAct) [PMID 28877994]; RPTOR (BioGRID) [PMID 25940091]; RRBP1 (IntAct) [PMID 28877994]; RSPRY1 (IntAct) [PMID 28877994]; RUFY1 (BioGRID) [PMID 36282215]; RUVBL1 (IntAct) [PMID 24463511]; RUVBL2 (IntAct) [PMID 24463511].
NAP1L1 interacts with SAFB (IntAct) [PMID 28877994]; SCHIP1 (IntAct) [PMID 20195357]; SDAD1 (IntAct/BioGRID) [PMID 26186194, 28514442, 33961781]; SDC4 (IntAct) [PMID 28877994]; SEC13 (IntAct) [PMID 28877994]; SEC23A (IntAct) [PMID 28877994]; SEC23B (IntAct) [PMID 28877994]; SEC24C (IntAct) [PMID 28877994]; SEH1L (IntAct) [PMID 28877994]; SEMA7A (IntAct) [PMID 28877994]; SEPHS1 (IntAct) [PMID 28877994]; SEPTIN2 (IntAct) [PMID 28877994]; SEPTIN7 (IntAct) [PMID 28877994]; SERF2 (HPRD) [PMID 16990800]; SERPINH1 (IntAct) [PMID 28877994]; SET (IntAct/BioGRID) [PMID 22939629, 28877994]; SETD1A (IntAct) [PMID 28877994]; SF1 (IntAct) [PMID 28877994]; SF3B3 (IntAct) [PMID 24502978]; SFPQ (IntAct) [PMID 28877994]; SGF29 (IntAct) [PMID 28877994]; SGTA (IntAct) [PMID 28877994]; SH3GL1 (IntAct) [PMID 28877994]; SH3KBP1 (IntAct) [PMID 28877994]; SHKBP1 (IntAct) [PMID 28877994].
NAP1L1 interacts with SIPA1L3 (IntAct) [PMID 28877994]; SIRT7 (BioGRID) [PMID 22586326]; SKOR1 (IntAct) [PMID 24502978]; SLBP (IntAct) [PMID 28877994]; SLC16A11 (IntAct) [PMID 28666119]; SLC25A5 (IntAct) [PMID 24502978]; SMAD2 (IntAct) [PMID 20195357]; SMG7 (BioGRID) [PMID 29395067]; SMN1 (IntAct) [PMID 28877994]; SMN2 (IntAct) [PMID 28877994]; SMTN (IntAct) [PMID 28877994]; SNCA (BioGRID) [PMID 36634849]; SNRNP70 (IntAct/BioGRID) [PMID 28877994, 29802200]; SNW1 (IntAct) [PMID 28877994]; SNX9 (IntAct) [PMID 28877994]; SOAT1 (IntAct/BioGRID) [PMID 29128334]; SORBS1 (IntAct) [PMID 28877994]; SORBS2 (IntAct) [PMID 28877994]; SOX2 (BioGRID) [PMID 34732716]; SP1 (IntAct/BioGRID) [PMID 20195357]; SPICE1 (IntAct/BioGRID) [PMID 26638075]; SPINT1 (IntAct) [PMID 28877994]; SPTAN1 (IntAct) [PMID 28877994]; SPTBN1 (IntAct) [PMID 28877994]; SQSTM1 (IntAct) [PMID 28877994].
NAP1L1 interacts with SRC (IntAct) [PMID 28877994]; SRCAP (IntAct) [PMID 24463511]; SRRM2 (IntAct) [PMID 28877994]; SRRT (IntAct) [PMID 28877994]; SSR1 (IntAct) [PMID 28877994]; SSRP1 (IntAct/BioGRID) [PMID 24463511, 26344197]; STIP1 (BioGRID) [PMID 33239621]; STOML2 (IntAct) [PMID 28877994]; STON2 (IntAct) [PMID 28877994]; SUMO2 (BioGRID) [PMID 32786267]; SUPT16H (IntAct/BioGRID) [PMID 24463511, 26344197]; SUPT4H1 (BioGRID) [PMID 26344197]; TAF1 (BIND) [PMID 12808131]; TANK (IntAct) [PMID 14743216]; TERF1 (IntAct/BioGRID) [PMID 21044950]; TFCP2 (BioGRID) [PMID 31501420]; TFE3 (IntAct) [PMID 17353931]; TFPI2 (BioGRID) [PMID 33961781]; THUMPD1 (BioGRID) [PMID 22863883]; TIPARP (BioGRID) [PMID 35439318]; TMF1 (IntAct) [PMID 24502978]; TNFRSF1A (IntAct) [PMID 14743216]; TNIP2 (BioGRID) [PMID 27609421]; TOMM40 (BioGRID) [PMID 31536960]; TOMM5 (BioGRID) [PMID 31536960].
NAP1L1 interacts with TP53 (IntAct/BioGRID/HPRD) [PMID 14966293]; TPX2 (IntAct/BioGRID) [PMID 21988832]; TRADD (IntAct) [PMID 14743216]; TRAF1 (IntAct) [PMID 14743216]; TRAF2 (IntAct) [PMID 14743216]; TRAF6 (IntAct) [PMID 17353931]; TRIM14 (BioGRID) [PMID 29053956]; TRIM25 (BioGRID) [PMID 29117863]; TRIM28 (BioGRID) [PMID 29955894]; TRIM31 (BioGRID) [PMID 34650049]; TRIM67 (BioGRID) [PMID 36215168]; TRRAP (IntAct) [PMID 24463511]; TSR1 (BioGRID) [PMID 35271311]; TTLL10 (IntAct) [PMID 18331838]; UBA2 (BioGRID) [PMID 22939629]; UBA52 (IntAct/BioGRID) [PMID 30021884]; UBB (BioGRID) [PMID 30021884]; UBC (BioGRID) [PMID 16196087, 17550899, 30021884]; UBE2M (BioGRID) [PMID 28581483]; UBE2O (IntAct/BioGRID) [PMID 26186194, 28514442, 33961781, 34921745, 35915257, 36273042]; UFL1 (BioGRID) [PMID 32807901]; USP14 (BioGRID) [PMID 30425250]; VDAC1 (IntAct/BioGRID) [PMID 29128334]; VDAC2 (BioGRID) [PMID 31536960]; VDAC3 (BioGRID) [PMID 31536960].
NAP1L1 interacts with VIRMA (BioGRID) [PMID 29507755]; VPS72 (IntAct) [PMID 24463511]; VRK1 (BioGRID) [PMID 28927264]; VTN (IntAct/BioGRID) [PMID 28514442, 33961781]; WASHC2C (BioGRID) [PMID 35831314]; WASHC4 (BioGRID) [PMID 35831314]; WDR43 (BioGRID) [PMID 26344197]; WDR76 (BioGRID) [PMID 27248496]; WWP2 (BioGRID) [PMID 31048545]; XPO1 (BioGRID) [PMID 26673895]; XRCC5 (IntAct) [PMID 24463511]; XRCC6 (IntAct) [PMID 24463511]; YAP1 (BioGRID) [PMID 31501420]; ZBTB2 (BioGRID) [PMID 33301849]; ZC3H18 (BioGRID) [PMID 29298432]; ZEB1 (BioGRID) [PMID 34462429]; ZNF330 (BioGRID) [PMID 34079125]; ZRANB1 (BioGRID) [PMID 35944360].
NAP1L1 is in a complex with ACTA2 (CORUM) [PMID 12777385]; ACTG2 (CORUM) [PMID 12777385]; BRIX1 (CORUM) [PMID 12777385]; DDX21 (CORUM) [PMID 12777385]; DHX9 (CORUM) [PMID 12777385]; EBNA1BP2 (CORUM) [PMID 12777385]; EEF1A1 (CORUM) [PMID 12777385]; EEF2 (CORUM) [PMID 12777385]; FBL (CORUM) [PMID 12777385]; GNL3 (CORUM) [PMID 12777385]; H1-10 (CORUM) [PMID 12777385]; H1-3 (CORUM) [PMID 12777385]; H2BC14 (CORUM) [PMID 12777385]; HNRNPA1 (CORUM) [PMID 12777385]; HNRNPM (CORUM) [PMID 12777385]; HNRNPU (CORUM) [PMID 12777385]; IGF2BP1 (CORUM) [PMID 12777385]; ILF2 (CORUM) [PMID 12777385]; ILF3 (CORUM) [PMID 12777385]; LUC7L2 (CORUM) [PMID 12777385]; LYAR (CORUM) [PMID 12777385]; MYBBP1A (CORUM) [PMID 12777385]; NCL (CORUM) [PMID 12777385]; NOLC1 (CORUM) [PMID 12777385]; NOP56 (CORUM) [PMID 12777385].
NAP1L1 is in a complex with NOP58 (CORUM) [PMID 12777385]; NPM1 (CORUM) [PMID 12777385]; PWP1 (CORUM) [PMID 12777385]; RBM28 (CORUM) [PMID 12777385]; RPL10 (CORUM) [PMID 12777385]; RPL10A (CORUM) [PMID 12777385]; RPL11 (CORUM) [PMID 12777385]; RPL12 (CORUM) [PMID 12777385]; RPL13 (CORUM) [PMID 12777385]; RPL13A (CORUM) [PMID 12777385]; RPL14 (CORUM) [PMID 12777385]; RPL15 (CORUM) [PMID 12777385]; RPL17 (CORUM) [PMID 12777385]; RPL18 (CORUM) [PMID 12777385]; RPL18A (CORUM) [PMID 12777385]; RPL19 (CORUM) [PMID 12777385]; RPL21 (CORUM) [PMID 12777385]; RPL22 (CORUM) [PMID 12777385]; RPL23 (CORUM) [PMID 12777385]; RPL23A (CORUM) [PMID 12777385]; RPL24 (CORUM) [PMID 12777385]; RPL26 (CORUM) [PMID 12777385]; RPL27 (CORUM) [PMID 12777385]; RPL27A (CORUM) [PMID 12777385]; RPL28 (CORUM) [PMID 12777385].
NAP1L1 is in a complex with RPL29 (CORUM) [PMID 12777385]; RPL3 (CORUM) [PMID 12777385]; RPL30 (CORUM) [PMID 12777385]; RPL31 (CORUM) [PMID 12777385]; RPL32 (CORUM) [PMID 12777385]; RPL35 (CORUM) [PMID 12777385]; RPL35A (CORUM) [PMID 12777385]; RPL36 (CORUM) [PMID 12777385]; RPL36A (CORUM) [PMID 12777385]; RPL37A (CORUM) [PMID 12777385]; RPL39 (CORUM) [PMID 12777385]; RPL4 (CORUM) [PMID 12777385]; RPL5 (CORUM) [PMID 12777385]; RPL6 (CORUM) [PMID 12777385]; RPL7 (CORUM) [PMID 12777385]; RPL7A (CORUM) [PMID 12777385]; RPL8 (CORUM) [PMID 12777385]; RPL9 (CORUM) [PMID 12777385]; RPL9P7 (CORUM) [PMID 12777385]; RPL9P8 (CORUM) [PMID 12777385]; RPLP0 (CORUM) [PMID 12777385]; RPLP1 (CORUM) [PMID 12777385]; RPLP2 (CORUM) [PMID 12777385]; RPS11 (CORUM) [PMID 12777385]; RPS12 (CORUM) [PMID 12777385].
NAP1L1 is in a complex with RPS13 (CORUM) [PMID 12777385]; RPS14 (CORUM) [PMID 12777385]; RPS15 (CORUM) [PMID 12777385]; RPS15A (CORUM) [PMID 12777385]; RPS16 (CORUM) [PMID 12777385]; RPS17 (CORUM) [PMID 12777385]; RPS18 (CORUM) [PMID 12777385]; RPS2 (CORUM) [PMID 12777385]; RPS23 (CORUM) [PMID 12777385]; RPS24 (CORUM) [PMID 12777385]; RPS29 (CORUM) [PMID 12777385]; RPS3A (CORUM) [PMID 12777385]; RPS6 (CORUM) [PMID 12777385]; RPS7 (CORUM) [PMID 12777385]; RPS8 (CORUM) [PMID 12777385]; RPS9 (CORUM) [PMID 12777385]; RSL1D1 (CORUM) [PMID 12777385]; SCYL2 (CORUM) [PMID 12777385]; SLC25A5 (CORUM) [PMID 12777385]; SNU13 (CORUM) [PMID 12777385]; SRP14 (CORUM) [PMID 12777385]; SRPK1 (CORUM) [PMID 12777385]; TCOF1 (CORUM) [PMID 12777385]; TOP1 (CORUM) [PMID 12777385]; TUBA1A (CORUM) [PMID 12777385].
NAP1L1 is in a complex with TUBB1 (CORUM) [PMID 12777385]; TUFM (CORUM) [PMID 12777385]; U2AF1 (CORUM) [PMID 12777385]; U2AF2 (CORUM) [PMID 12777385]; YBX1 (CORUM) [PMID 12777385].